# RNA polymerase II intronic transcription regulatory region sequence-specific DNA binding

Organism: Caenorhabditis elegans
Source: Gene Ontology annotations
Aspect: molecular function
Evidence codes: IDA direct assay

Binding to an RNA polymerase II intronic DNA sequence that regulates the transcription of the transcript it is contained within.

Genes annotated directly (2):
- elt-1 (GATA-type domain-containing protein;Transcription factor elt-1): enables, IDA (has input bro-1) PMID:21829390
- tra-1 (Sex-determining transformer protein 1): enables, IDA PMID:18056429

Identifier: GO:0001162
Parent terms: is a RNA polymerase II transcription regulatory region sequence-specific DNA binding; is a intronic transcription regulatory region sequence-specific DNA binding
